Organism: Rattus norvegicus
Source: miEAA, GO Annotations indirect mature

microRNAs (2):
- rno-let-7a-5p
- rno-miR-18a-5p

microRNA set: positive regulation of oxidative phosphorylation (GO:1903862)
